Organism: Homo sapiens
Source: Harmonizome dataset GO Biological Process Annotations 2015
Set type: biological process

Genes (108):
CLCF1, NECTIN2, IL23R, BCL6, C4BPB, IL33, ZBTB1, ALOX15, IFNA2, IL6ST, FCER1A, MAP3K7, C4BPA, RIPK3, MR1, MALT1, PAXIP1, TNF, PYCARD, XCL1, C3, RIPK2, TNFAIP3, TRIM27, TRAF2,
RC3H1, FADD, HSPD1, SASH3, IFNB1, WAS, VSIR, LTA, IL27RA, SOCS5, JAK3, IRF1, IL33R, IL27, SAMSN1, AZGP1, LILRB1, CD40, P2RX7, IL20RB, IL4, FCER2, IL12A, CCR2, PRKCQ,
FOXJ1, IRF7, IL12B, ZP3, DUSP10, APLF, NOD2, HLA-G, THOC1, PRKCZ, NDFIP1, RSAD2, SLC11A1, MEF2C, IL10, TRPM4, HPX, CD80, BTK, IL1B, PTPRC, HFE, ADA, STX7, PTPN6,
IL4R, CD226, EXOSC3, TNFRSF13C, NSD2, IL23A, CR1, SIRT1, IL2, TRAF6, TNFSF4, NLRP10, TNFSF13, FCER1G, IL7R, PPP3CB, IL12RB1, CCL19, HLX, TNFSF13B, STAT6, HLA-E, CD28, IFNG, B2M,
PVR, TBX21, FZD5, HLA-F, FOXP3, CLC, SUPT6H, TGFB1

Gene set: regulation of adaptive immune response
Any process that modulates the frequency, rate, or extent of an adaptive immune response. (Gene Ontology, GO_0002819)
Link: http://amigo.geneontology.org/amigo/term/GO:0002819
